# negative regulation of intrinsic apoptotic signaling pathway in response to osmotic stress

Organism: Mus musculus
Source: Gene Ontology annotations
Aspect: biological process
Evidence codes: IEA electronic annotation; IMP mutant phenotype; ISO sequence orthology

Any process that stops, prevents or reduces the frequency, rate or extent of intrinsic apoptotic signaling pathway in response to osmotic stress.

Genes annotated directly (4):
- Epo (erythropoietin): involved in, IEA; ISO
- Ybx3 (Y box protein 3): involved in, IEA; ISO
- Bdkrb2 (bradykinin receptor, beta 2): acts upstream of or within, IMP PMID:16571598
- Ptgs2 (prostaglandin-endoperoxide synthase 2): involved in, IMP PMID:21716255

Identifier: GO:1902219
Synonyms: down regulation of intrinsic apoptotic signaling pathway in response to osmotic stress; down-regulation of intrinsic apoptotic signaling pathway in response to osmotic stress; downregulation of intrinsic apoptotic signaling pathway in response to osmotic stress
Parent terms: is a regulation of intrinsic apoptotic signaling pathway in response to osmotic stress; is a negative regulation of intrinsic apoptotic signaling pathway
Regulates: negatively regulates intrinsic apoptotic signaling pathway in response to osmotic stress
Child terms with annotated genes: negative regulation of intrinsic apoptotic signaling pathway in response to osmotic stress by p53 class mediator (1)
